superoxide metabolic process (GO:0006801)
Rattus norvegicus, miEAA, GO Annotations indirect mature

microRNAs (4):
rno-miR-1-3p rno-miR-145-5p rno-miR-25-3p rno-miR-92b-3p
